Cocaine Abuse
Homo sapiens, miEAA, HMDD precursor

microRNAs (6):
- hsa-mir-181a-2
- hsa-let-7d
- hsa-mir-124-1
- hsa-mir-212
- hsa-mir-124-2
- hsa-mir-124-3
